Organism: Caenorhabditis elegans
Source: WormBase phenotype annotations

Genes whose perturbation gives this phenotype (1):
- unc-101 (AP-1 complex subunit mu-1-I;MHD domain-containing protein): (allele) WB:WBVar00088529

Phenotype: subviable
Animals are barely alive, but not entirely dead.
Identifier: WBPhenotype:0002116
Parent terms: is a organism development variant; is a organism physiology phenotype
